Organism: Homo sapiens
Source: Harmonizome dataset Sanger Dependency Map Cancer Cell Line Proteomics
Set type: cell line
Association: gene-cell line associations by differential expression of genes across cell lines
Measurement: protein expression by mass spectrometry

Higher abundance (100):
- ABHD12 (abhydrolase domain containing 12, lysophospholipase)
- ACOT9 (acyl-CoA thioesterase 9)
- ACTA1 (actin alpha 1, skeletal muscle)
- ACTBL2 (actin beta like 2)
- ALG5 (ALG5 dolichyl-phosphate beta-glucosyltransferase)
- ALMS1 (ALMS1 centrosome and basal body associated protein)
- ANKH (ANKH inorganic pyrophosphate transport regulator)
- AP2M1 (adaptor related protein complex 2 subunit mu 1)
- APMAP (adipocyte plasma membrane associated protein)
- ARFGEF2 (ARF guanine nucleotide exchange factor 2)
- ARMCX3 (armadillo repeat containing X-linked 3)
- ATP6AP2 (ATPase H+ transporting accessory protein 2)
- CALR (calreticulin)
- CARS2 (cysteinyl-tRNA synthetase 2, mitochondrial)
- CDC50A (cell division cycle 50 P4-ATPase accessory subunit A)
- CHMP6 (charged multivesicular body protein 6)
- CNN1 (calponin 1)
- COL6A1 (collagen type VI alpha 1 chain)
- CP (ceruloplasmin)
- CTSC (cathepsin C)
- CYB5R3 (cytochrome b5 reductase 3)
- DAGLB (diacylglycerol lipase beta)
- DDOST (dolichyl-diphosphooligosaccharide--protein glycosyltransferase non-catalytic subunit)
- DHX9 (DExH-box helicase 9)
- DNAJC3 (DnaJ heat shock protein family (Hsp40) member C3)
- FARP1 (FERM, ARH/RhoGEF and pleckstrin domain protein 1)
- FLOT1 (flotillin 1)
- FZD7 (frizzled class receptor 7)
- GGH (gamma-glutamyl hydrolase)
- GLIPR2 (GLI pathogenesis related 2)
- GNA11 (G protein subunit alpha 11)
- GNA13 (G protein subunit alpha 13)
- GNAI3 (G protein subunit alpha i3)
- GPAA1 (glycosylphosphatidylinositol anchor attachment 1)
- GSPT2 (G1 to S phase transition 2)
- HLA-A (major histocompatibility complex, class I, A)
- HLA-H (major histocompatibility complex, class I, H (pseudogene))
- HM13 (histocompatibility minor 13)
- HPSE (heparanase)
- IER3IP1 (immediate early response 3 interacting protein 1)
- IGFBP7 (insulin like growth factor binding protein 7)
- IGSF8 (immunoglobulin superfamily member 8)
- IRAK1 (interleukin 1 receptor associated kinase 1)
- JAG1 (jagged canonical Notch ligand 1)
- KRT1 (keratin 1)
- KRT9 (keratin 9)
- LAMP2 (lysosome associated membrane protein 2)
- LMF2 (lipase maturation factor 2)
- LNPEP (leucyl and cystinyl aminopeptidase)
- LRRC7 (leucine rich repeat containing 7)
- MAN2B1 (mannosidase alpha class 2B member 1)
- MARCKS (myristoylated alanine rich protein kinase C substrate)
- MAVS (mitochondrial antiviral signaling protein)
- MOSPD2 (motile sperm domain containing 2)
- MVD (mevalonate diphosphate decarboxylase)
- MYH14 (myosin heavy chain 14)
- NDC1 (NDC1 transmembrane nucleoporin)
- NEFL (neurofilament light chain)
- NLRP2 (NLR family pyrin domain containing 2)
- NOP53 (NOP53 ribosome biogenesis factor)
- NTPCR (nucleoside-triphosphatase, cancer-related)
- P3H1 (prolyl 3-hydroxylase 1)
- P4HA2 (prolyl 4-hydroxylase subunit alpha 2)
- PIGK (phosphatidylinositol glycan anchor biosynthesis class K)
- PIGS (phosphatidylinositol glycan anchor biosynthesis class S)
- PLRG1 (pleiotropic regulator 1)
- PRDX4 (peroxiredoxin 4)
- PTGFRN (prostaglandin F2 receptor inhibitor)
- RAB13 (RAB13, member RAS oncogene family)
- RAB23 (RAB23, member RAS oncogene family)
- RAB29 (RAB29, member RAS oncogene family)
- RAB32 (RAB32, member RAS oncogene family)
- RAB5C (RAB5C, member RAS oncogene family)
- RAC1 (Rac family small GTPase 1)
- RALY (RALY heterogeneous nuclear ribonucleoprotein)
- REEP5 (receptor accessory protein 5)
- RHOT2 (ras homolog family member T2)
- RPN2 (ribophorin II)
- SAMHD1 (SAM and HD domain containing deoxynucleoside triphosphate triphosphohydrolase 1)
- SEC61G (SEC61 translocon subunit gamma)
- SEC63 (SEC63 protein translocation regulator)
- SF3B3 (splicing factor 3b subunit 3)
- SLC16A2 (solute carrier family 16 member 2)
- SLC25A11 (solute carrier family 25 member 11)
- SLC25A5 (solute carrier family 25 member 5)
- SOAT1 (sterol O-acyltransferase 1)
- SOD3 (superoxide dismutase 3)
- SSR3 (signal sequence receptor subunit 3)
- STAT1 (signal transducer and activator of transcription 1)
- STT3A (STT3 oligosaccharyltransferase complex catalytic subunit A)
- STXBP3 (syntaxin binding protein 3)
- TAP1 (transporter 1, ATP binding cassette subfamily B member)
- TAP2 (transporter 2, ATP binding cassette subfamily B member)
- TBC1D20 (TBC1 domain family member 20)
- TGFBI (transforming growth factor beta induced)
- TMCO1 (transmembrane and coiled-coil domains 1)
- TMX3 (thioredoxin related transmembrane protein 3)
- TOMM22 (translocase of outer mitochondrial membrane 22)
- YIPF5 (Yip1 domain family member 5)
- ZMPSTE24 (zinc metallopeptidase STE24)

Lower abundance (99):
- ABCB8 (ATP binding cassette subfamily B member 8)
- ANAPC10 (anaphase promoting complex subunit 10)
- ANKRD17 (ankyrin repeat domain 17)
- ANP32B (acidic nuclear phosphoprotein 32 family member B)
- ARPC5L (actin related protein 2/3 complex subunit 5 like)
- B4GALT7 (beta-1,4-galactosyltransferase 7)
- BRMS1 (BRMS1 transcriptional repressor and anoikis regulator)
- C5orf24 (chromosome 5 open reading frame 24)
- CHCHD6 (coiled-coil-helix-coiled-coil-helix domain containing 6)
- CHD5 (chromodomain helicase DNA binding protein 5)
- CLDN1 (claudin 1)
- COG3 (component of oligomeric golgi complex 3)
- DCP1A (decapping mRNA 1A)
- DERA (deoxyribose-phosphate aldolase)
- DNPH1 (2'-deoxynucleoside 5'-phosphate N-hydrolase 1)
- DOCK8 (dedicator of cytokinesis 8)
- EED (embryonic ectoderm development)
- ETFA (electron transfer flavoprotein subunit alpha)
- ETFB (electron transfer flavoprotein subunit beta)
- FERMT1 (FERM domain containing kindlin 1)
- FKBP15 (FKBP prolyl isomerase family member 15)
- FYCO1 (FYVE and coiled-coil domain autophagy adaptor 1)
- GCA (grancalcin)
- GNG8 (G protein subunit gamma 8)
- HMGCS1 (3-hydroxy-3-methylglutaryl-CoA synthase 1)
- HMMR (hyaluronan mediated motility receptor)
- HRCT1 (histidine rich carboxyl terminus 1)
- IMMP2L (inner mitochondrial membrane peptidase subunit 2)
- LARP7 (La ribonucleoprotein 7, transcriptional regulator)
- LRCH1 (leucine rich repeats and calponin homology domain containing 1)
- LRCH4 (leucine rich repeats and calponin homology domain containing 4)
- LZTFL1 (leucine zipper transcription factor like 1)
- MAP3K3 (mitogen-activated protein kinase kinase kinase 3)
- MAPKAPK5 (MAPK activated protein kinase 5)
- MBD3 (methyl-CpG binding domain protein 3)
- MCRIP2 (MAPK regulated corepressor interacting protein 2)
- MED19 (mediator complex subunit 19)
- MED20 (mediator complex subunit 20)
- MMP3 (matrix metallopeptidase 3)
- MNAT1 (MNAT1 component of CDK activating kinase)
- MRGPRG-AS1 (MRGPRG antisense RNA 1)
- NELFE (negative elongation factor complex member E)
- NEMF (nuclear export mediator factor)
- NOVA2 (NOVA alternative splicing regulator 2)
- NSMCE4A (NSE4A component of SMC5/6 complex)
- NUDT16 (nudix hydrolase 16)
- OSGEP (O-sialoglycoprotein endopeptidase)
- PAPSS1 (3'-phosphoadenosine 5'-phosphosulfate synthase 1)
- PDF (peptide deformylase, mitochondrial)
- PHLDA2 (pleckstrin homology like domain family A member 2)
- PINX1 (PIN2 (TERF1) interacting telomerase inhibitor 1)
- PKP4 (plakophilin 4)
- PLAUR (plasminogen activator, urokinase receptor)
- PLS1 (plastin 1)
- PNISR (PNN interacting serine and arginine rich protein)
- POLD3 (DNA polymerase delta 3, accessory subunit)
- PPAT (phosphoribosyl pyrophosphate amidotransferase)
- PRCC (proline rich mitotic checkpoint control factor)
- PTK2 (protein tyrosine kinase 2)
- PUM1 (pumilio RNA binding family member 1)
- PXMP4 (peroxisomal membrane protein 4)
- RNF20 (ring finger protein 20)
- RNF214 (ring finger protein 214)
- RPP38 (ribonuclease P/MRP subunit p38)
- RPS5 (ribosomal protein S5)
- RPS6KA1 (ribosomal protein S6 kinase A1)
- RUFY1 (RUN and FYVE domain containing 1)
- RWDD4 (RWD domain containing 4)
- RXRB (retinoid X receptor beta)
- SAP30 (Sin3A associated protein 30)
- SART3 (spliceosome associated factor 3, U4/U6 recycling protein)
- SCAF8 (SR-related CTD associated factor 8)
- SCARF2 (scavenger receptor class F member 2)
- SFSWAP (splicing factor SWAP)
- SLC4A1AP (solute carrier family 4 member 1 adaptor protein)
- SLX9 (SLX9 ribosome biogenesis factor)
- SMAP2 (small ArfGAP2)
- SNRPC (small nuclear ribonucleoprotein polypeptide C)
- SPAG5 (sperm associated antigen 5)
- SPR (sepiapterin reductase)
- SRSF2 (serine and arginine rich splicing factor 2)
- SSX8P (SSX family member 8, pseudogene)
- STAM (signal transducing adaptor molecule)
- STAMBPL1 (STAM binding protein like 1)
- STARD9 (StAR related lipid transfer domain containing 9)
- STK38L (serine/threonine kinase 38 like)
- SYF2 (SYF2 pre-mRNA splicing factor)
- TACC2 (transforming acidic coiled-coil containing protein 2)
- THUMPD3 (THUMP domain 3 tRNA guanosine methyltransferase)
- TREX1 (three prime repair exonuclease 1)
- TSNAX (translin associated factor X)
- USP19 (ubiquitin specific peptidase 19)
- USP24 (ubiquitin specific peptidase 24)
- VPS53 (VPS53 subunit of GARP complex)
- WDR26 (WD repeat domain 26)
- XPOT (exportin for tRNA)
- YPEL5 (yippee like 5)
- ZNF516 (zinc finger protein 516)
- ZNF787 (zinc finger protein 787)

Gene set: LN-405
cell line derived from Glioblastoma Tumour (Cell Model Passports, SIDM00343)
Link: https://cellmodelpassports.sanger.ac.uk/passports/SIDM00343
